Myasthenia Gravis
Homo sapiens, miEAA, MNDR precursor

microRNAs (12):
hsa-mir-451a hsa-mir-1972-1 hsa-mir-371a hsa-mir-664a hsa-mir-486-1 hsa-mir-203a hsa-mir-124-3 hsa-mir-509-1 hsa-mir-124-2 hsa-mir-1184-1 hsa-mir-663a hsa-mir-151a
